# Thin upper lip vermilion (part 1 of 2)

Organism: Homo sapiens
Source: Human Phenotype Ontology gene annotations

Height of the vermilion of the upper lip in the midline more than 2 SD below the mean. Alternatively, an apparently reduced height of the vermilion of the upper lip in the frontal view (subjective).

Genes with this phenotype in their diseases (348):
- AARS1: trichothiodystrophy 8, nonphotosensitive (OMIM:619691, 1/2)
- ABCC9: intellectual disability and myopathy syndrome (OMIM:619719, 6/6)
- ACBD6: neurodevelopmental disorder with progressive movement abnormalities (OMIM:620785, 23/36)
- ACTB: ACTB-associated syndromic thrombocytopenia (OMIM:620475, 4/6); Baraitser-Winter syndrome 1 (OMIM:243310, 20/20)
- ACTG1: Baraitser-winter syndrome 2 (OMIM:614583)
- ADAMTSL2: geleophysic dysplasia 1 (OMIM:231050, 18/18); Geleophysic dysplasia (ORPHA:2623, frequent)
- ADARB1: neurodevelopmental disorder with hypotonia, microcephaly, and seizures (OMIM:618862, 1/4)
- ADGRG6: lethal congenital contracture syndrome 9 (OMIM:616503, 1/4)
- ADNP: Helsmoortel-Van der Aa syndrome (ORPHA:404448, occasional); ADNP-related multiple congenital anomalies - intellectual disability - autism spectrum disorder (OMIM:615873, 49/74)
- ADSL: adenylosuccinate lyase deficiency (OMIM:103050, 20/20); Adenylosuccinate lyase deficiency (ORPHA:46, very frequent)
- AFF3: KINSSHIP syndrome (OMIM:619297, 4/18)
- AFF4 (ALF transcription elongation factor 4): Cognitive impairment-coarse facies-heart defects-obesity-pulmonary involvement-short stature-skeletal dysplasia syndrome (ORPHA:444077, occasional)
- AGL: glycogen storage disease III (OMIM:232400)
- AGO1: neurodevelopmental disorder with language delay and behavioral abnormalities, with or without seizures (OMIM:620292)
- AGO2: Lessel-Kreienkamp syndrome (OMIM:619149, 11/21)
- AGR2: respiratory infections, recurrent, and failure to thrive with or without diarrhea (OMIM:620233, 1/13)
- AHDC1: AHDC1-related intellectual disability - obstructive sleep apnea - mild dysmorphism syndrome (OMIM:615829, 25/39)
- ALG12: ALG12-CDG (ORPHA:79324, occasional); ALG12-congenital disorder of glycosylation (OMIM:607143)
- ALG9: ALG9-CDG (ORPHA:79328, occasional)
- AMMECR1 (AMMECR nuclear protein 1): midface hypoplasia, hearing impairment, elliptocytosis, and nephrocalcinosis (OMIM:300990, 3/3)
- AMOTL1: craniofaciocardiohepatic syndrome (OMIM:621192, 1/1)
- ANKLE2: Autosomal recessive primary microcephaly (ORPHA:2512, very frequent)
- ANKRD11: KBG syndrome (ORPHA:2332, frequent)
- ANKRD17: Chopra-Amiel-Gordon syndrome (OMIM:619504, 12/24)
- AP2M1: Epilepsy with myoclonic-atonic seizures (ORPHA:1942, very rare); intellectual developmental disorder 60 with seizures (OMIM:618587, 1/4)
- AP3B1: Hermansky-Pudlak syndrome 2 (OMIM:608233, 1/1)
- ARHGEF2: neurodevelopmental disorder with midbrain and hindbrain malformations (OMIM:617523)
- ARID1A (AT-rich interaction domain 1A): Coffin-Siris syndrome (ORPHA:1465, frequent)
- ARID1B: Coffin-Siris syndrome 1 (OMIM:135900, 6/9); Coffin-Siris syndrome (ORPHA:1465, frequent)
- ARID2: Coffin-Siris syndrome 6 (OMIM:617808, 2/2); Coffin-Siris syndrome (ORPHA:1465, frequent)
- ARMC9: Joubert syndrome 30 (OMIM:617622, 1/11)
- ARX: X-linked lissencephaly with abnormal genitalia (OMIM:300215, 20/20)
- ASCC3 (activating signal cointegrator 1 complex subunit 3): intellectual developmental disorder, autosomal recessive 81 (OMIM:620700, 2/11)
- ASPM: Autosomal recessive primary microcephaly (ORPHA:2512, very frequent)
- ASXL2: Shashi-Pena syndrome (OMIM:617190, 1/6)
- ASXL3 (ASXL transcriptional regulator 3): Bainbridge-Ropers syndrome (OMIM:615485, 1/12)
- ATIC: AICA-ribosiduria (OMIM:608688, 1/1); AICA-ribosiduria (ORPHA:250977, very frequent)
- ATN1: congenital hypotonia, epilepsy, developmental delay, and digital anomalies (OMIM:618494)
- ATP6V1B2: DOORS syndrome (ORPHA:79500, frequent)
- ATP9A: neurodevelopmental disorder with poor growth and behavioral abnormalities (OMIM:620242, 3/3)
- ATRX: intellectual disability-hypotonic facies syndrome, X-linked, 1 (OMIM:309580)
- ATXN7L3: Harel-Tora neurodevelopmental syndrome (OMIM:621377, 2/9)
- B3GLCT: Peters plus syndrome (OMIM:261540); Peters plus syndrome (ORPHA:709, very frequent)
- B4GALT1: B4GALT1-CDG (ORPHA:79332, occasional)
- BCKDK: branched-chain keto acid dehydrogenase kinase deficiency (OMIM:614923, 4/21)
- BCL11A (BCL11 transcription factor A): Dias-Logan syndrome (OMIM:617101, 7/8)
- BCL11B: intellectual developmental disorder with speech delay, dysmorphic facies, and t-cell abnormalities (OMIM:618092, 11/12)
- BCR: Distal 22q11.2 microdeletion syndrome (ORPHA:261330, frequent)
- BMP2: short stature, facial dysmorphism, and skeletal anomalies with or without cardiac anomalies 1 (OMIM:617877, 10/12)
- BPTF (bromodomain PHD finger transcription factor): 17q24.2 microdeletion syndrome (ORPHA:529962, frequent); neurodevelopmental disorder with dysmorphic facies and distal limb anomalies (OMIM:617755, 1/10)
- BUB1: microcephaly 30, primary, autosomal recessive (OMIM:620183, 1/2)
- CACNA1C: Timothy syndrome (OMIM:601005); neurodevelopmental disorder with hypotonia, language delay, and skeletal defects with or without seizures (OMIM:620029, 1/1)
- CAPRIN1: neurodevelopmental disorder with language impairment, autism, and attention deficit-hyperactivity disorder (OMIM:620782, 2/12)
- CASP2: intellectual developmental disorder, autosomal recessive 80, with variant lissencephaly (OMIM:620653, 1/3)
- CCNK (cyclin K): intellectual developmental disorder with hypertelorism and distinctive facies (OMIM:618147, 4/4)
- CCNQ: syndactyly-telecanthus-anogenital and renal malformations syndrome (OMIM:300707); Syndactyly-telecanthus-anogenital and renal malformations syndrome (ORPHA:140952, frequent)
- CDC42: Takenouchi-Kosaki syndrome (OMIM:616737, 2/2); Takenouchi-Kosaki syndrome (ORPHA:487796, occasional)
- CDC42BPB: Chilton-Okur-Chung neurodevelopmental syndrome (OMIM:619841, 1/14)
- CDH11: Teebi hypertelorism syndrome 2 (OMIM:619736, 16/19); Elsahy-Waters syndrome (OMIM:211380, 1/1)
- CDH2: agenesis of corpus callosum, cardiac, ocular, and genital syndrome (OMIM:618929, 5/9)
- CDK10: Al Kaissi syndrome (OMIM:617694)
- CDK13: congenital heart defects, dysmorphic facial features, and intellectual developmental disorder (OMIM:617360, 2/7)
- CDK5RAP2: Autosomal recessive primary microcephaly (ORPHA:2512, very frequent)
- CDK6: Autosomal recessive primary microcephaly (ORPHA:2512, very frequent)
- CENPE: Autosomal recessive primary microcephaly (ORPHA:2512, very frequent)
- CEP135: Autosomal recessive primary microcephaly (ORPHA:2512, very frequent)
- CEP152: Autosomal recessive primary microcephaly (ORPHA:2512, very frequent)
- CEP295: Seckel syndrome 11 (OMIM:620767, 4/4)
- CHAMP1: neurodevelopmental disorder with hypotonia, impaired language, and dysmorphic features (OMIM:616579, 4/5)
- CHD2: Epilepsy with myoclonic-atonic seizures (ORPHA:1942, very rare)
- CHST14: Musculocontractural Ehlers-Danlos syndrome (ORPHA:2953, very frequent); Ehlers-Danlos syndrome, musculocontractural type 1 (OMIM:601776, 5/5)
- CIT (citron rho-interacting serine/threonine kinase): Autosomal recessive primary microcephaly (ORPHA:2512, very frequent)
- CLCN3: neurodevelopmental disorder with seizures and brain abnormalities (OMIM:619517, 2/2)
- CLCN6: neuronal ceroid lipofuscinosis 15 (OMIM:619173, 1/3)
- CLP1: pontocerebellar hypoplasia type 10 (OMIM:615803)
- CLTC: intellectual developmental disorder, autosomal dominant 56 (OMIM:617854)
- CNOT2 (CCR4-NOT transcription complex subunit 2): intellectual developmental disorder with nasal speech, dysmorphic facies, and variable skeletal anomalies (OMIM:618608, 3/3)
- CNTNAP2: cortical dysplasia-focal epilepsy syndrome (OMIM:610042, 2/43)
- COG1: COG1-congenital disorder of glycosylation (OMIM:611209, 1/2); COG1-CDG (ORPHA:263508, frequent)
- COPB2: Autosomal recessive primary microcephaly (ORPHA:2512, very frequent)
- CPAP: Autosomal recessive primary microcephaly (ORPHA:2512, very frequent)
- CPLX1: developmental and epileptic encephalopathy, 63 (OMIM:617976, 3/3)
- CREBBP: Menke-Hennekam syndrome 1 (OMIM:618332, 11/24); Rubinstein-Taybi syndrome due to CREBBP mutations (OMIM:180849, 1/1)
- CRKL: Distal 22q11.2 microdeletion syndrome (ORPHA:261330, frequent)
- CSNK2A1 (casein kinase 2 alpha 1): Okur-Chung neurodevelopmental syndrome (OMIM:617062, 1/5)
- CTCF: CTCF-related neurodevelopmental disorder (OMIM:615502, 13/46); CTCF-related neurodevelopmental disorder (ORPHA:363611, frequent)
- CTNNB1: Intellectual disability-eye abnormalities-microcephaly-peripheral spasticity syndrome (ORPHA:404473, occasional); severe intellectual disability-progressive spastic diplegia syndrome (OMIM:615075, 1/4)
- CUX1: global developmental delay with or without impaired intellectual development (OMIM:618330, 1/9)
- DCPS: Al-Raqad syndrome (OMIM:616459, 3/3)
- DDB1: White-Kernohan syndrome (OMIM:619426, 2/8)
- DDX59: orofaciodigital syndrome V (OMIM:174300, 1/3)
- DHPS: neurodevelopmental disorder with seizures and speech and walking impairment (OMIM:618480, 1/5)
- DHX9: intellectual developmental disorder, autosomal dominant 75 (OMIM:620988, 1/1)
- DPF2: Coffin-Siris syndrome 7 (OMIM:618027, 4/8); Coffin-Siris syndrome (ORPHA:1465, frequent)
- DPM2: congenital muscular dystrophy with intellectual disability and severe epilepsy (OMIM:615042); Congenital muscular dystrophy with intellectual disability and severe epilepsy (ORPHA:329178, occasional)
- DSE: Musculocontractural Ehlers-Danlos syndrome (ORPHA:2953, very frequent)
- DVL1: autosomal dominant Robinow syndrome 2 (OMIM:616331, 5/11); autosomal dominant Robinow syndrome 1 (OMIM:180700)
- DYRK1A: DYRK1A-related intellectual disability syndrome (OMIM:614104, 10/10)
- EBF3: hypotonia, ataxia, and delayed development syndrome (OMIM:617330, 1/10); Distal deletion 10q syndrome (ORPHA:96148, frequent)
- EDEM3 (ER degradation enhancing alpha-mannosidase like protein 3): congenital disorder of glycosylation, type 2v (OMIM:619493, 9/12)
- EEFSEC: neurodevelopmental disorder with progressive spasticity and brain abnormalities (OMIM:621102, 1/9)
- EIF5A: Faundes-Banka syndrome (OMIM:619376, 4/7)
- ELFN1: Dursun-Ozgul neurodevelopmental syndrome (OMIM:621344, 2/4)
- EMILIN1 (elastin microfibril interfacer 1): arterial tortuosity-bone fragility syndrome (OMIM:620908, 4/6)
- EP300: Menke-Hennekam Syndrome 2 (OMIM:618333, 2/2); Rubinstein-Taybi syndrome due to CREBBP mutations (OMIM:180849, 1/1)
- EXOC2: neurodevelopmental disorder with dysmorphic facies and cerebellar hypoplasia (OMIM:619306, 2/3)
- EXOSC2: retinitis pigmentosa-hearing loss-premature aging-short stature-facial dysmorphism syndrome (OMIM:617763, 3/3)
- EXT1: Trichorhinophalangeal syndrome type 2 (ORPHA:502, very frequent)
- FAR1: fatty acyl-CoA reductase 1 deficiency (OMIM:616154, 1/3); Fatty acyl-CoA reductase 1 deficiency (ORPHA:438178, occasional)
- FASTKD5: (OMIM:621431, 1/3)
- FBN1: geleophysic dysplasia 2 (OMIM:614185); Geleophysic dysplasia (ORPHA:2623, frequent)
- FBXO11: intellectual developmental disorder with dysmorphic facies and behavioral abnormalities (OMIM:618089, 1/20)
- FGFR2: Apert syndrome (OMIM:101200, 1/2)
- FIG4: Yunis-Varon syndrome (OMIM:216340, 1/2)
- FOXG1: FOXG1 disorder (OMIM:613454)
- GAD1: developmental and epileptic encephalopathy 89 (OMIM:619124, 2/11)
- GATAD2B (GATA zinc finger domain containing 2B): severe intellectual disability-poor language-strabismus-grimacing face-long fingers syndrome (OMIM:615074); Severe intellectual disability-poor language-strabismus-grimacing face-long fingers syndrome (ORPHA:363686, frequent)
- GJA5: chromosome 1q21.1 deletion syndrome (OMIM:612474, 3/21)
- GJA8: chromosome 1q21.1 deletion syndrome (OMIM:612474, 3/21)
- GLIS3: neonatal diabetes mellitus with congenital hypothyroidism (OMIM:610199)
- GNAI1: neurodevelopmental disorder with hypotonia, impaired speech, and behavioral abnormalities (OMIM:619854, 4/24)
- GNB2: neurodevelopmental disorder with hypotonia and dysmorphic facies (OMIM:619503, 2/13)
- GNE (glucosamine (UDP-N-acetyl)-2-epimerase/N-acetylmannosamine kinase): Sialuria (ORPHA:3166, very frequent); sialuria (OMIM:269921)
- H4C5: Tessadori-Van Haaften neurodevelopmental syndrome 3 (OMIM:619950, 2/17)
- HDAC8: Wilson-Turner syndrome (ORPHA:3459, very frequent)
- HERC2: Prader-Willi syndrome (OMIM:176270, 15/20)
- HIVEP2: intellectual developmental disorder, autosomal dominant 43 (OMIM:616977, 1/3)
- HK1: neurodevelopmental disorder with visual defects and brain anomalies (OMIM:618547, 1/7)
- HNRNPC: intellectual developmental disorder, autosomal dominant 74 (OMIM:620688, 10/13)
- HS2ST1: neurofacioskeletal syndrome with or without renal agenesis (OMIM:619194, 2/4)
- HUWE1: intellectual developmental disorder, X-linked, syndromic, Turner type (OMIM:309590, 16/21)
- IFIH1: Singleton-Merten syndrome 1 (OMIM:182250, 7/7)
- IFT140: Cranioectodermal dysplasia 5 (OMIM:621180, 2/2)
- IFT43: short-rib thoracic dysplasia 18 with polydactyly (OMIM:617866, 1/2)
- IGF1R: growth delay due to insulin-like growth factor I resistance (OMIM:270450)
- INTS11 (integrator complex subunit 11): neurodevelopmental disorder with motor and language delay, ocular defects, and brain abnormalities (OMIM:620428, 1/1)
- IRF6: Autosomal dominant popliteal pterygium syndrome (ORPHA:1300, very frequent)
- IRX5: craniofacial dysplasia - osteopenia syndrome (OMIM:611174, 6/7)
- KAT6A: KAT6-related intellectual disability-craniofacial anomalies-cardiac defects syndrome (ORPHA:457193, very frequent); autosomal dominant intellectual disability-craniofacial anomalies-cardiac defects syndrome (OMIM:616268)
- KAT6B: blepharophimosis - intellectual disability syndrome, SBBYS type (OMIM:603736)
- KATNB1: lissencephaly 6 with microcephaly (OMIM:616212, 1/5)
- KCNJ2: Andersen-Tawil syndrome (OMIM:170390, 20/20); Andersen-Tawil syndrome (ORPHA:37553, occasional)
- KCNJ5: Andersen-Tawil syndrome (ORPHA:37553, occasional)
- KCNK3: developmental delay with sleep apnea (OMIM:621402, 1/1)
- KCNK4: facial dysmorphism, hypertrichosis, epilepsy, intellectual/developmental delay, and gingival overgrowth syndrome (OMIM:618381, 3/3)
- KCNMA1: Liang-Wang syndrome (OMIM:618729, 4/5)
- KDM1A (lysine demethylase 1A): palatal anomalies-widely spaced teeth-facial dysmorphism-developmental delay syndrome (OMIM:616728, 3/3); Palatal anomalies-widely spaced teeth-facial dysmorphism-developmental delay syndrome (ORPHA:477993, frequent)
- KDM3B: Diets-Jongmans syndrome (OMIM:618846, 12/17)
- KDM5C: intellectual developmental disorder, X-linked, syndromic, Claes-Jensen type (OMIM:300534, 1/20)
- KDM6A: Kabuki syndrome 1 (OMIM:147920, 7/10)
- KIF11: microcephaly with or without chorioretinopathy, lymphedema, or impaired intellectual development (OMIM:152950)
- KIF14: Autosomal recessive primary microcephaly (ORPHA:2512, very frequent)
- KIF15: 21q22.11q22.12 microdeletion syndrome (ORPHA:261323, occasional)
- KLHL20: neurodevelopmental disorder with early-onset seizures, facial dysmorphism, and behavioral abnormalities (OMIM:621390, 1/14)
- KMT2A: Wiedemann-Steiner syndrome (ORPHA:319182, frequent); Wiedemann-Steiner syndrome (OMIM:605130, 7/11)
- KMT2D: Kabuki syndrome 1 (OMIM:147920, 7/10); choanal atresia-athelia-hypothyroidism-delayed puberty-short stature syndrome (OMIM:620186, 3/9)
- KNL1: Autosomal recessive primary microcephaly (ORPHA:2512, very frequent)
- LAS1L: Wilson-Turner syndrome (ORPHA:3459, very frequent)
- LMBRD1: methylmalonic aciduria and homocystinuria type cblF (OMIM:277380)
- LTBP3: Geleophysic dysplasia (ORPHA:2623, frequent)
- MAF: Aymé-Gripp syndrome (ORPHA:1272, frequent); Ayme-Gripp syndrome (OMIM:601088, 10/15)
- MAGEL2: Prader-Willi syndrome (OMIM:176270, 15/20); Schaaf-Yang syndrome (ORPHA:398069, occasional); Prader-Willi syndrome due to paternal deletion of 15q11q13 type 1 (ORPHA:177901, occasional)
- MAN1B1: MAN1B1-CDG (ORPHA:397941, occasional); Rafiq syndrome (OMIM:614202, 13/19)
- MAPK1: Distal 22q11.2 microdeletion syndrome (ORPHA:261330, frequent)
- MAPRE2: skin creases, congenital symmetric circumferential, 2 (OMIM:616734, 1/4)
- MAU2: Cornelia de Lange syndrome 7 (OMIM:621570, 9/19)
- MBD5: intellectual developmental disorder, autosomal dominant 1 (OMIM:156200)
- MCM7: Autosomal recessive primary microcephaly (ORPHA:2512, very frequent)
- MCPH1: Autosomal recessive primary microcephaly (ORPHA:2512, very frequent)
- MCTP2: Distal deletion 15q syndrome (ORPHA:1596, frequent)
- MED12: intellectual developmental disorder, X-linked, syndromic, Lujan-Fryns type (OMIM:309520, 2/7)
- MED12L: Nizon-Isidor syndrome (OMIM:618872, 1/7)
- MED13: intellectual developmental disorder 61 (OMIM:618009)
- MEF2C: neurodevelopmental disorder with hypotonia, stereotypic hand movements, and impaired language (OMIM:613443, 1/6)
- MEIS2: cardiac malformation, cleft lip/palate, microcephaly, and digital anomalies (OMIM:600987, 1/1)

Identifier: HP:0000219
Synonyms: Decreased height of upper lip vermilion; Decreased volume of upper lip; Decreased volume of upper lip vermilion; Thin upper lip; Thin vermilion border of upper lip
Parent terms: is a Thin vermilion border; is a Abnormality of upper lip vermillion
